Gene class: Congenital generalized lipodystrophy
Species: Homo sapiens
Database: Human Protein Atlas

Genes (6):
- AGPAT2 (1-acylglycerol-3-phosphate O-acyltransferase 2)
- BSCL2 (BSCL2 lipid droplet biogenesis associated, seipin)
- CAV1 (caveolin 1)
- CAVIN1 (caveolae associated protein 1)
- KCNJ6 (potassium inwardly rectifying channel subfamily J member 6)
- PCYT1A (phosphate cytidylyltransferase 1A, choline)
